Gene list: Variola virus hypothetical protein (gene: O3L)
Species: Homo sapiens
Database: Enrichr library Virus-Host PPI P-HIPSTer 2020
Set type: human proteins that interact, or are predicted to interact, with a virus or viral protein
Resource: http://phipster.org/

Genes (12):
HSPA8, PPP1R12A, SUMO2, DAPK1, STAT3, BAG3, NFKB1, EP300, UBD, ILK, UBC, TUBB
